campaniform sensillum of dorsal radius Sc12
Drosophila melanogaster, FlyBase phenotype annotations (phenotypic class, or the anatomical structure affected)

Campaniform sensillum of the dorsal side of the medial radius of the adult wing. These cells are arranged in two distinct fields. The first has four circular sensilla with high profile and with a socket (type 1), distributed on the anterior face of the medial radius, with each sensillum around 4.5 micrometers in diameter (d.Rad.D). The second has eight circular sensilla, with low profile and with socket (type 3), with each sensillum between 5.0-5.5 micrometers in diameter (d.Rad.E).

Identifier: FBbt:00004346
Synonyms: d.Rad.D + d.Rad.E; sensillum campaniformium of dorsal radius Sc12
Parent terms: is a campaniform sensillum of dorsal radius; part of medial radius

Genes whose perturbation gives this phenotype (3):
- D (Dichaete): D<4> PMID:10852492
- ptc (patched): ptc<G20> (precursor) PMID:9102309; ptc<16> (precursor) PMID:9102309
- wg (wingless): wg<spd-fg> PMID:8674417
